Organism: Mus musculus
Source: DIANA-TarBase v9

Targets supported by HITS-CLIP (126):
- Timp3 (tissue inhibitor of metalloproteinase 3)
- Dusp7 (dual specificity phosphatase 7)
- Clcn3 (chloride channel, voltage-sensitive 3)
- Tor1aip2 (torsin A interacting protein 2)
- Cul2 (cullin 2)
- Zeb2 (zinc finger E-box binding homeobox 2)
- Foxk2 (forkhead box K2)
- Osbpl8 (oxysterol binding protein-like 8)
- Asap1 (ArfGAP with SH3 domain, ankyrin repeat and PH domain1)
- Akirin2 (akirin 2)
- Lemd3 (LEM domain containing 3)
- Cited2 (Cbp/p300-interacting transactivator, with Glu/Asp-rich carboxy-terminal domain, 2)
- Map3k1 (mitogen-activated protein kinase kinase kinase 1)
- Map4k4 (mitogen-activated protein kinase kinase kinase kinase 4)
- Atp6v1b2 (ATPase, H+ transporting, lysosomal V1 subunit B2)
- Nf1 (neurofibromin 1)
- Plin2 (perilipin 2)
- Rock2 (Rho-associated coiled-coil containing protein kinase 2)
- Itpkb (inositol 1,4,5-trisphosphate 3-kinase B)
- Mrc1 (mannose receptor, C type 1)
- Ergic1 (endoplasmic reticulum-golgi intermediate compartment 1)
- Tomm70a (translocase of outer mitochondrial membrane 70A)
- Gk (glycerol kinase)
- Ppp1r2 (protein phosphatase 1, regulatory inhibitor subunit 2)
- Slc6a8 (solute carrier family 6 (neurotransmitter transporter, creatine), member 8)
- Raver1 (ribonucleoprotein, PTB-binding 1)
- Mcm4 (minichromosome maintenance complex component 4)
- Cd47 (CD47 antigen (Rh-related antigen, integrin-associated signal transducer))
- Rc3h1 (RING CCCH (C3H) domains 1)
- Esyt1 (extended synaptotagmin-like protein 1)
- Esrrg (estrogen-related receptor gamma)
- Trpm7 (transient receptor potential cation channel, subfamily M, member 7)
- Wdr5 (WD repeat domain 5)
- D5Ertd579e (DNA segment, Chr 5, ERATO Doi 579, expressed)
- Msl1 (male specific lethal 1)
- Snx18 (sorting nexin 18)
- Ttn (titin)
- Heatr5b (HEAT repeat containing 5B)
- Stk16 (serine/threonine kinase 16)
- Rmdn1 (regulator of microtubule dynamics 1)
- Ep300 (E1A binding protein p300)
- Tmem144 (transmembrane protein 144)
- Atp2a2 (ATPase, Ca++ transporting, cardiac muscle, slow twitch 2)
- Otulinl (OTU deubiquitinase with linear linkage specificity like)
- Ubr3 (ubiquitin protein ligase E3 component n-recognin 3)
- B2m (beta-2 microglobulin)
- Yy1 (YY1 transcription factor)
- Ube2r2 (ubiquitin-conjugating enzyme E2R 2)
- Srsf7 (serine and arginine-rich splicing factor 7)
- Tmem185b (transmembrane protein 185B)
- Ecpas (Ecm29 proteasome adaptor and scaffold)
- Gpcpd1 (glycerophosphocholine phosphodiesterase 1)
- Abr (active BCR-related gene)
- Uba1 (ubiquitin-like modifier activating enzyme 1)
- Flna (filamin, alpha)
- Sf3b2 (splicing factor 3b, subunit 2)
- Zmiz2 (zinc finger, MIZ-type containing 2)
- Dock2 (dedicator of cyto-kinesis 2)
- Taldo1 (transaldolase 1)
- Myh9 (myosin, heavy polypeptide 9, non-muscle)
- Slbp (stem-loop binding protein)
- Chm (CHM Rab escort protein)
- Xiap (X-linked inhibitor of apoptosis)
- Slain2 (SLAIN motif family, member 2)
- Mef2a (myocyte enhancer factor 2A)
- Mdn1 (midasin AAA ATPase 1)
- Oxa1l (oxidase assembly 1-like)
- Ndst2 (N-deacetylase/N-sulfotransferase (heparan glucosaminyl) 2)
- Srek1 (splicing regulatory glutamine/lysine-rich protein 1)
- Tgfbi (transforming growth factor, beta induced)
- Gm38431 (predicted gene, 38431)
- Huwe1 (HECT, UBA and WWE domain containing 1)
- Plcb2 (phospholipase C, beta 2)
- Cpeb4 (cytoplasmic polyadenylation element binding protein 4)
- Ranbp2 (RAN binding protein 2)
- Pip4p1 (phosphatidylinositol-4,5-bisphosphate 4-phosphatase 1)
- Xrn2 (5'-3' exoribonuclease 2)
- Mplkip (M-phase specific PLK1 intereacting protein)
- Arhgap45 (Rho GTPase activating protein 45)
- Map3k12 (mitogen-activated protein kinase kinase kinase 12)
- Naa15 (N(alpha)-acetyltransferase 15, NatA auxiliary subunit)
- Flnc (filamin C, gamma)
- Wasf2 (WASP family, member 2)
- Bod1l (biorientation of chromosomes in cell division 1-like)
- Hrc (histidine rich calcium binding protein)
- Ankrd11 (ankyrin repeat domain 11)
- Adnp (activity-dependent neuroprotective protein)
- Ggnbp2 (gametogenetin binding protein 2)
- Atosa (atos homolog A)
- Ago1 (argonaute RISC catalytic subunit 1)
- Klf3 (Kruppel-like transcription factor 3 (basic))
- Klf4 (Kruppel-like transcription factor 4 (gut))
- Asxl1 (ASXL transcriptional regulator 1)
- Rab14 (RAB14, member RAS oncogene family)
- Yme1l1 (YME1-like 1 (S. cerevisiae))
- Zfp800 (zinc finger protein 800)
- Erbin (Erbb2 interacting protein)
- Ctnna1 (catenin alpha 1)
- Rel (Rel proto-oncogene, NFKB subunit)
- Nfib (nuclear factor I/B)
- Rin2 (Ras and Rab interactor 2)
- Dab2 (disabled 2, mitogen-responsive phosphoprotein)
- Dld (dihydrolipoamide dehydrogenase)
- Junb (jun B proto-oncogene, AP-1 transcription factor subunit)
- Ptprc (protein tyrosine phosphatase receptor type C)
- Ppp1r3a (protein phosphatase 1, regulatory subunit 3A)
- Pip4k2b (phosphatidylinositol-5-phosphate 4-kinase, type II, beta)
- Egr1 (early growth response 1)
- Dctn3 (dynactin 3)
- Pole3 (polymerase (DNA directed), epsilon 3 (p17 subunit))
- Smad5 (SMAD family member 5)
- Aqr (aquarius)
- Ddx3y (DEAD box helicase 3, Y-linked)
- Dicer1 (dicer 1, ribonuclease type III)
- Gprasp3 (G protein-coupled receptor associated sorting protein family member 3)
- Arhgap21 (Rho GTPase activating protein 21)
- Zfp36l1 (zinc finger protein 36, C3H type-like 1)
- Agl (amylo-1,6-glucosidase, 4-alpha-glucanotransferase)
- Phactr4 (phosphatase and actin regulator 4)
- Ghr (growth hormone receptor)
- Ezh1 (enhancer of zeste 1 polycomb repressive complex 2 subunit)
- Hif1an (hypoxia-inducible factor 1, alpha subunit inhibitor)
- Pde8a (phosphodiesterase 8A)
- Strip2 (striatin interacting protein 2)
- Agrn (agrin)
- Ttc17 (tetratricopeptide repeat domain 17)

Targets supported by qCLASH (2):
- Sez6l (seizure related 6 homolog like)
- Tmem38b (transmembrane protein 38B)

microRNA: mmu-miR-3068-3p
